Relations of Homo sapiens ING4 in MSigDB transcription factor motif sets, through Pathway Commons

ING4 has its expression controlled by ATF2; ATF3; CREB1; E4F1; ELK1; ETV7; FOXO4; GABPA; GABPB1; GABPB2; GATA1; JUN; LEF1; LMO2; SP1; SRY; YY1; ZHX2.